Organism: Homo sapiens
Source: Enrichr library Epigenomics Roadmap HM ChIP-seq
Set type: genes marked by a histone modification in a cell type, from ChIP-seq
Resource: http://www.roadmapepigenomics.org/

Genes (1352):
DACH1 CADM2 SNX31 FOXI3 MYH10 TMC7 PRSS23 GRID2 HCRTR1 CGNL1 TOX2 PCDH1 SOBP KCNMB4 ASTN2 OR2D2 CDH3 ITGB8 DGKK LGI2 LILRA1 NPTX1 TTYH1 KLF14 MYO1B
NPY2R COL24A1 MMP28 EPO ATP8A2 ZFR2 CTHRC1 ESYT3 RANBP17 CFTR SEC14L4 PCOLCE2 EMID1 LARP6 OAF PTPRU SLC12A8 PREX2 SYN2 PLEKHA7 FKBP1B ADAMTS2 RAG1 MLXIPL TMEM38B
OR2F1 BMP3 SDC1 RDH13 UGT8 NID2 AQP5 CPVL FOSL1 GRP NXPH2 AK5 LRP3 ZNF880 LAMC3 CCDC85A TF FA2H LBX2 RBP1 KLK1 PDPN PKP2 PAPOLB BACE1
MYO5C GOLM1 OR2K2 EFNB3 FXYD6P3 MMP24 KCNK12 CDK15 KCNH2 ZFHX3 NTSR1 FAM149A LAMB1 MAL2 IFNA7 NXPH3 SP7 NEFM MIR218-1 CDH6 FZD4 C1QTNF2 PENK SYT7 KCNA4
RNF180 MAB21L3 GFI1B KCNJ8 CCDC39 KCNS3 KRTAP9-9 ABCC3 PABPC3 SCT HRG SNCA LRRTM1 HTR5A CNR1 PRKD1 PITX3 TLR2 PROS1 LOXL4 LMOD2 CDO1 PCDHAC1 PCSK2 MYOM2
KCNJ18 GJA4 MIR574 RAB3C GSG1L PPP1R3C LGR6 NPAS3 CDCP1 KCTD8 CIDEA FBXL16 LHCGR RUNX1T1 SORCS3 HAS3 QRFPR JAG1 MEIS1 GRIA4 MAD2L2 C1QC KRTAP9-8 NODAL NPR3
FN1 PCDHA3 TCERG1L SACS PITPNM3 ADAP2 PLCG2 TCF7L1 ARHGEF37 RBM11 DUSP26 STK32A PNMA2 HECW2 LRRC2 MICAL3 JPH2 ADAM33 DACT1 FAM114A1 SLC37A2 SMPDL3A HS3ST1 LRFN5 LMOD1
ITGA8 CIITA CACNB2 LRIT2 TFAP2C LAMA4 PSD2 FKBP9 PTCHD3 MIR190B PSEN2 SMAD9 IRAK3 SERP2 VWA2 KCNJ12 KRTAP5-10 DEGS2 ARSJ ARHGAP20 SIX6 SCARF2 MAPRE2 CYP27A1 SH3RF2
ELFN2 PKDREJ SEZ6L SOWAHB VSTM4 PCDHB11 FNDC5 SPECC1 BAZ2B FGFR4 GNAS BCL2L2 IGFBP7 GAL FRZB KRTDAP FLT4 HOXB8 TLL2 TPM3 PROKR2 CCL2 TMEM132A FAM47E HES1
HUNK SPSB4 SRRM4 EHF WASF3 CLMP TNFRSF11B TBX20 HES2 FAM110D NFATC2 GRIN3A DGAT2 PPP1R1B NOS1AP PALM3 EFS SLC6A11 COL17A1 F2RL1 ISM2 FAM186B WNT4 LYN KLHL14
LGI1 CCDC81 SALL2 TNFRSF10B EGFLAM ADH1C TMEM158 SEMA3C SYT14 C1QTNF4 FZD10 PAX1 DAB2 PCSK9 ANK1 NSUN7 IGDCC3 CSMD3 GCGR VWA1 KATNAL2 GFRA3 SALL4 TMEM145 ROR1
ZNF366 CTNND2 EN2 ARHGEF26 KRTAP9-7 KRT19 EFEMP1 KLK4 TNFRSF10C CALB1 RAET1G OR4K2 PRKCG SLC9A2 NRGN LPCAT2 CHMP4C KCNA1 MT1X BICC1 EPHX4 ZIC3 KL OXTR PHACTR3
FAT1 NEFH ARK2C TMEM130 CNN1 HES3 HAS2 HOMER3 CALD1 DUSP15 GABRA2 C2CD4A SOX1 MIR199B NEURL1B DKKL1 SNAP91 AK4 ATP8B1 FAM81A VMO1 LCE6A PDGFRA MYOF BTNL9
SULT4A1 DNER SPRY2 RAMP2 CEACAM18 GABRR3 GPR6 TBX5 CALCA PAQR5 KLF5 TBX3 SEMG1 KLHL35 SLC7A2 TWIST2 STK32B MALL MYOC IL33 PCDHGB8P ATP1A2 PNPLA3 PLA2G7 OVOL1
LAMA5 PLCXD3 RFPL4B LILRB5 KLHL23 CBX2 KRTAP9-3 CCDC3 LRAT ELMOD1 PALMD RXRG ATP9A SLC4A4 KCNJ6 KLK8 GMPR EPN3 NTN3 SYNC CRMP1 GCAT NMS MYO7B ACSM4
WWC2 CHST4 CAP2 PPP2R3A OTOA SLC47A1 SNAP25 MAP1A KCNQ3 GREB1L MIR424 DPYS SBF2 TCF15 FEZ1 SNX22 FMO6P LILRA4 MIR133B IRX2 GAS2 PEX5L FGF10 PLD1 CCBE1
CLEC2L IGSF9 SLC36A3 OLFML1 F2R LEF1 TMEM179 TAC1 TNK1 GHR BHMT2 PAX5 NPBWR1 NTF3 OXGR1 DZIP1 DOC2A ADCY1 SNCB CLCN4 ADH1A DLX6 AKAP12 LCE1E RBP7
NPW DNAJC6 PTCH1 ITGB5 RNF152 LIN28A SLC4A3 AVPR1A CNGA4 GFPT2 B3GALT5 AKR1E2 ACTC1 HHIP MYOCD CREG2 FOXA1 DOC2B GOLIM4 SPR NOVA2 RTN1 CNTFR GPR12 PDGFD
BCAN PNMT RTBDN APOE BAIAP3 CPZ SLC35D3 SLC22A17 DDAH1 RASGEF1C KRT71 GUCY1A2 MSRB3 FCRL2 KCNJ15 ZCCHC12 MPPED1 ZBTB7C HNF4A CA13 TNFRSF10D WNT3A IFNA1 RUNDC3A FNDC1
CAMSAP3 IL17C COL5A2 NEK5 TUBA8 GALNT3 CLEC4F LAD1 UGT3A1 PRSS35 WNT7A ADAMTS7 CLDN7 ST6GALNAC5 MPP3 OR2D3 SSTR2 OR8B4 BMP6 NFATC4 TSPEAR RP1L1 TMEM151A SEC14L5 AHCY
SOX2 MARVELD3 SHROOM3 TNFRSF11A SNAI2 HIF3A KRTAP5-2 ACADL OR1J1 CST6 P2RY6 KCNS2 KCNB1 COL5A3 FGF5 GRIA1 AK4P3 PDE3A COL6A5 DPYSL3 AGT KRTAP5-7 TMEM51 CACNA1D SOX13
SHISA9 NKAPL CDC14C KIAA1755 PACSIN1 PTCH2 RIMKLA PTPRO GAD2 PLD5 WNT5A RGS22 DPYSL2 GNG11 GRIK1 BTC IFNA5 CHGA SLC40A1 ADAM11 SYT3 TTC9B VSNL1 SP8 FRMD3
JUP KIF13A SYT9 SLC6A7 SLITRK1 CLEC14A IFNA16 CYP26A1 C1QL3 SOX4 SEMA3F GRIK5 ZIC1 IL20 LILRB2 A4GALT GDF7 LIPG LILRA6 DCBLD1 MAST4 SLCO2A1 FETUB HTR2A FMNL2
CPNE5 MRAP2 MAGI2 LILRA2 CREB3L1 NPFFR1 HS3ST3A1 RAMP3 TSPAN11 MATN2 CADPS PRRX1 GUCY1B2 FAP AHNAK2 GNG4 ATOH1 CDC14B CLGN PARD3 PAMR1 PRSS12 FBXO17 CHRNA7 CERKL
COL19A1 SLIT1 CGREF1 RTKN MOS TMEM74 CHRFAM7A CAV1 SIX1 CLDN11 SLC1A3 PCDHB12 CYP39A1 FBXO16 FBLN2 RAB31 TUBB6 MS4A2 NTN4 KSR2 GNA14 VSTM2A MMP17 MITF MT3
CLVS2 SDC2 KRTAP9-6 TCF24 SLC30A3 KCNK1 EGLN3 RAB39A LPO CACNA1A NMBR NEBL EGF UGT3A2 TNRC18 PRAP1 COBL FHAD1 ZC3H12C VCAM1 SCN3B TMEM196 FHOD3 ZNF629 OR52E6
SLITRK3 TMEM220 ZYG11A ACSL6 PTPRB NPVF BSX GRIN2B ADAMTS1 SESTD1 LEMD1 FAM47E-STBD1 B4GALT6 NAV1 EYA2 RASSF10 CHSY3 ZBTB8A VSTM2L CTSE CELSR3 DENND5B INHBA WNT9B APLNR
KRT28 KCNK3 GPRIN1 SHISA4 MC5R BOK SCRT1 OCLN FERMT2 WNT2 ERC2 SLC16A9 ELAVL2 MYO1E LHX1 SOHLH2 CDK5R2 PCGF2 ZNF503 TMEM144 LILRB1 ASCL2 GEM PTK7 EMILIN2
PTPRT CPLX2 VWA5B2 ADAMTS12 C2CD4B POU3F3 OR6C75 PCDHGB6 TAS2R7 OR8A1 ZNF454 SGMS2 KITLG DYSF TGM2 CABLES1 C1QL1 OVOL2 TSKU TPM1 DDX25 CLMN TMEM132E SCARA5 GRM1
CTTNBP2 EBF3 OR5H1 RSPO2 IHH PTGIS ACVRL1 NPM2 VWA3B MYH11 DUSP4 IFNA13 CA7 ONECUT2 MIR124-3 BMI1 CACNA1G NEO1 C1S BSN DNAH11 TRPC3 COX6B2 C2CD4C ACMSD
RGS7 AKNAD1 ANGPTL2 ETV5 CARTPT TBX1 OPHN1 RND3 ITGA11 RGS7BP FMO2 RASL10A CACNB4 PLEKHD1 KLHL29 BPI GJB2 EFNA1 CHRD PAX3 GIPC2 MAGI1 NBL1 LINGO3 RHBDF1
SCN8A PTPRN MEP1A PTMS CADPS2 GPX8 TSPAN33 HFM1 HCK CCDC169-SOHLH2 OR10A6 MIXL1 FGF17 ALX1 RORB SLC16A10 FNDC4 PLK5 KCNJ2 MEX3A CNRIP1 P2RY13 BSPRY LAMA2 COL8A1
NOXO1 EPHA7 PAM FADS6 ERRFI1 CHRND PADI4 ADH1B SLC47A2 RTN4RL2 RNF150 SOX11 IL6 FBLL1 KCNK13 NFASC PRPH FAM78B NLRP14 BEND6 ARHGEF10L CHST3 PAX9 ANPEP SH3D19
SDCBP ACOT12 FEZF2 FAM181B KREMEN2 BLK FAM171A2 COL13A1 STXBP6 NIPAL4 CDC20B CPLX3 SYNE1 CDX2 OR9I1 KANK1 GLRA1 RPRM RHBG RBM24 RAET1E TDRD5 SCARA3 CLDN1 LRRIQ4
COXFA4L2 COL2A1 LAMP5 GPRC5B ADH7 CCKBR GFRA2 FMO1 TMEM235 MYT1 MYH14 ZNF358 PROM1 PCDHB8 IGFBPL1 THSD7A LIMCH1 GRID1 FOXL1 STC2 L3MBTL4 MAK ATOH7 ALOX15B VSTM5
OR5H2 ISM1 RGS6 OR9K2 ARSI MNS1 GCKR B3GAT1 OLR1 PHOX2A OBSL1 NHSL2 B4GALNT2 RAMP1 SHISA2 NHSL3 SLC25A4 SYT6 CPNE4 ATP1B2 KCNG3 MB21D2 HLF ELOVL7 KRTAP9-4
IL1R2 NEUROG3 CAMK1G IFNA17 GPR158 DRD4 CCDC80 FGF3 MGAT5B STOX2 NECAB1 SHANK3 MYCN HTRA3 VEGFA SDC3 TMEM45B TRIM71 KCNT2 MFAP3L ID1 FRMPD1 CD1D FCAMR CHRNA3
BAIAP2L1 CTNNA3 KCNMB2 OR5H8 MTUS1 TLL1 ZCCHC18 RBPMS2 IGF2-AS LRRC18 PDLIM3 NOTO GRIN3B IFNA14 TRIM17 ITIH5 COL9A3 PDGFC ZFHX2 LGMN GABRB1 WDR17 ACTL6B ARL14 GNAS-AS1
GULP1 ADORA2B PLAC9 PCDHGC4 ZNF804B TMEM26 FOXP2 GABRD XKR4 NPNT CCDC63 DRD1 LTK GALR1 NKX2-4 SRGAP1 TMPRSS2 ST6GALNAC2 KLF15 LMO2 AHSG RHOB FZD2 SOSTDC1 TAL1
CA3 GJB3 IFNA8 MME SCGB3A1 WNT7B RARB MGAT3 CLSTN2 ALPL SVOP WNT5B FBXL2 NEUROG2 FXYD6 RTKN2 EBI3 MAPK4 ELN SYT2 IFNA4 ELOVL4 ZSWIM5 DPF3 OR5H15
SLC22A15 MACF1 GSC2 MATN3 CHDH FAM124A LY6H ZNF608 GRIN2D TTLL9 PLXDC2 AKAP7 FGF23 FARP1 PLOD2 WSCD1 DOK5 ST3GAL6 TPH2 NPR1 KIRREL3 SRRM3 MIR205HG SEMA5B PDZRN4
KIF26B CCL1 TMEM170B TRIM7 RASD2 CHN1 RHOJ RASAL2 CASQ2 CABP5 SULF2 ADAM30 UCP1 KRTAP9-2 PPP1R1A GAL3ST4 KRT222 DLX3 CD70 CC2D2A SYDE1 GLIPR1L1 OR2AT4 RBPMS CNFN
PLLP NID1 IFNA21 MIR3154 ALOX5 TMEM229A LATS2 TRPC4 MIR125B1 SLC22A4 PRLHR BHLHE22 POPDC3 TSPAN13 BARHL1 BEND5 NYAP2 CD5L CPNE6 CPN1 CYP1B1 PODXL ANKUB1 SHC2 LRRN2
PCDH10 POMC CD34 OR1J4 CCDC68 SIAH3 SLC7A14 MAML3 PON3 RPRML NKD2 LCA5 GNG13 CASKIN1 PRR15 GRIN1 NPHS2 GRTP1 ATRNL1 NPPC MT2A SMO PCP4L1 RUSC2 PABPC1
ZEB2 IL23R IL17RB L3MBTL1 CCDC169 MS4A13 SYK IL36B ADAM23 YAP1 GPR83 MIR1179 GREM1 NTF4 PALM LINGO1 GALNT9 GNB4 FGFR2 CHRNB2 KCNF1 TIMP3 TMEM200C LYPD5 SNCAIP
VSTM2B SACK1F IFNA10 PLEKHG1 TFPI2 COMMD3-BMI1 HLX RAB3IL1 SDK1 ADCY4 CARD14 OTOP1 LILRA3 ATP6V1C2 NRP2 DIRAS2 ASCL1 DCBLD2 DLG5 FRY OPRK1 PCDHB13 CHAD ELAVL3 HAPLN2
ART5 IKZF2 KANK4 KRTAP5-5 DKK1 PDE4B ACVR2A TMEM74B C1QL2 DLL4 OTP SHISA8 ACHE CCK ASAP2 CMTM2 KCNQ4 GCM2 ANK2 MTSS1 LCE1C SP5 MEOX2 ALDH1A3 EPHB4
SIK1 FOXP4 EVC ARL5C EMILIN3 ADAMTS8 SPP1 TAS2R39 MAT1A SOX14 BEGAIN TTLL6 MEGF11 OR2F2 TTC34 P4HA2 SLC32A1 HCN2 CA14 GPRC5C OPRD1 MOB3B PEAR1 SLC44A5 GPM6B
OPCML VLDLR GAB1 TMEM215 CABP7 NKAIN2 STXBP5L LTBR AMOTL2 ESRRG SLC35F3 KRT83 IFNA2 SLC7A10 OR1J2 GJD2 AADAT CUX2 CKM FZD8 PKNOX2 VEPH1 NRG2 IZUMO1 IL18
CD302 GJA10 SLC26A9 SYTL2 CYP2S1 MPPED2 SUN3 PADI1 TGFB2 SCRT2 SH3BGRL2 LHFPL3 HPGD TBC1D9 OR52E8 NKAIN3 B3GAT2 IL20RA NFE2 CH25H FSTL1 SFRP5 TRH LPL FBLN1
NOS1 MGLL MIR503 TPPP3 SOX5 ATP8B5P ADCY6 ZBTB8B SLC9A4 PCDH9 GPR27 MRAS NTNG1 POU6F2 PCDHGB1 SEC14L3 OC90 RASGRP3 GJB6 MAP6 PTPN3 PCDH17 ZBBX TCHHL1 RORA
CDCA7 CD300E ANKRD45 ANXA3 HAAO KRT9 COCH CXCL14 LCE1B MIR9-3 GPR161 CNTN2 FBLIM1 FIGLA FAM184B OR6K3 KCNJ5 LRRK1 GREM2 ADRA1A SCUBE2 TMEM108 ADAMTS18 SLC15A1 CBS
E2F8 S100A8 UPK3A BEAN1 MYO5B DMRT3 SHISA3 KLRG2 CRYGD ZNF804A MTMR7 NOTUM IGDCC4 IGSF21 TMEM200B INSM1 IQGAP3 IFNA6 SEMG2 PID1 FOXD1 MIR193B ANKS1B RAET1L SLC6A15
MIR670 WNT11 FRMD4B NPPB CYP24A1 TNFRSF10A MICOS10-NBL1 RSPO4 MIR184 ACCSL PODN TRPV4 TMCC3 TRIM54 KCNS1 ZFHX4 GSX2 CBFA2T3 MAFB SLC6A20 SCUBE1 CHRDL2 OR8B12 TMEM45A HAP1
PTX3 RPP25

Gene list: H3K27me3 CD4 Memory Primary Cells
